Organism: Homo sapiens
Source: Harmonizome dataset COSMIC Cell Line Gene CNV Profiles
Set type: cell line
Association: gene-cell line associations by copy number variation of gene across cell lines
Measurement: copy number variation by microarray

Low copy number (3):
UGT2B28 PCDH11X PABPC5

Gene set: SU-DHL-6
